GAS1 (Saccharomyces cerevisiae): relations recorded in curated interaction databases

GAS1 interacts with BST1 (BioGRID) [PMID 16319176]; LSM1 (BioGRID) [PMID 23222640]; MID2 (BioGRID) [PMID 21575114]; SSA1 (IntAct) [PMID 23217712]; TOM1 (BioGRID) [PMID 27552055].